Organism: Drosophila melanogaster
Source: FlyBase phenotype annotations (phenotypic class, or the anatomical structure affected)

Genes whose perturbation gives this phenotype (6):
- Khc (Kinesin heavy chain): Khc<27> PMID:12134163; Khc<27> (germline clone) PMID:12134163
- osk (oskar): osk<3> PMID:1935684; osk<5> PMID:1935684; osk<9> PMID:1935684; 3 more
- stau (staufen): stau<unspecified>
- tud (tudor): tud<unspecified> (maternal effect)
- vas (vasa): vas<unspecified>
- vls (valois): vls<unspecified> (maternal effect)

Further genes annotated to more specific terms (2):
- BicD (Bicaudal D)
- capu (cappuccino)

Phenotype: pole plasm
Specialized region of the posterior egg/embryo cytoplasm characterized by the presence of non-membrane limited electron dense bodies (polar granules) (Okada, 1998).
Identifier: FBbt:00004891
Parent terms: is a cell component; part of egg; part of oocyte; part of pre-blastoderm embryo
Child terms with annotated genes: pole granule (7)
